Organism: Schizosaccharomyces pombe
Source: PomBase single-locus phenotype annotations

Genes whose perturbation gives this phenotype (4):
- sid2 (serine/threonine protein kinase (NDR family) Sid2): sid2-250 (amino_acid_mutation, Not assayed or wild type, microscopy) PMID:16085489
- rad24 (14-3-3 protein Rad24): rad24delta (deletion, microscopy) PMID:16085489
- nuc2 (anaphase-promoting complex TPR lobe subcomplex subunit Apc3): nuc2+ (wild_type, Overexpression, microscopy) PMID:7622618
- stg1 (SM22/transgelin-like actin-modulating protein Stg1): stg1+ (wild_type, Overexpression, microscopy) PMID:16256112

Further genes annotated to more specific terms (1):
bgs1

Phenotype: swollen elongated multinucleate aseptate vegetative cell
A cell morphology phenotype in which a vegetative cell is swollen, elongated, has no septum, and contains more than one nucleus. In a swollen cell, both length and diameter may be greater than normal, although the cell is only considered elongated if the length:diameter ratio is also greater than normal.
Identifier: FYPO:0002051
Synonyms: elongated multinucleate aseptate vegetative cell with increased cell volume; swollen elongated multinucleate aseptate cell during vegetative growth
Parent terms: is a swollen elongated cell; is a elongated multinucleate aseptate vegetative cell; is a swollen multinucleate vegetative cell
Child terms with annotated genes: swollen elongated multinucleate aseptate vegetative cell with more than four nuclei (1)
